# galactolipid catabolic process (GO:0019376)

Organism: Homo sapiens
Source: miEAA, GO Annotations indirect mature

microRNAs (2):
- hsa-miR-148b-3p
- hsa-miR-335-5p
